microRNA set: AAGCUCG
Species: Gallus gallus
Database: miEAA, miRBase Seed family mature

microRNAs (1):
- gga-miR-99a-3p
